Organism: Caenorhabditis elegans
Source: Alliance of Genome Resources disease annotations
Evidence codes: IEA electronic annotation

Associated genes (4):
- srp-6 (Serpin domain-containing protein): implicated via orthology, IEA based on Serpina6 (Mmu)
- srp-2 (Serpin domain-containing protein): implicated via orthology, IEA based on Serpina6 (Mmu)
- srp-8 (Serpin domain-containing protein): implicated via orthology, IEA based on Serpina6 (Mmu)
- srp-7 (Serpin domain-containing protein): implicated via orthology, IEA based on Serpina6 (Mmu)

Disease: corticosteroid-binding globulin deficiency
An adrenal gland disease characterized by decreased levels of serum corticosteroid-binding globulin and cortisol, and in some cases hypo- or hypertension, and muscle fatigue that has material basis in heterozygous or homozygous mutation in the SERPINA6 gene on chromosome 14q32.
Identifier: DOID:0090030
Synonyms: CBG deficiency; Transcortin Deficiency
Parent terms: is a monogenic disease; is a Fatigue; is a adrenal gland disease
